# 5q14.3 microdeletion syndrome

Organism: Homo sapiens
Source: Orphanet rare diseases and associated genes

The newly described 5q14.3 microdeletion syndrome includes severe intellectual deficit with no speech, stereotypic movements and epilepsy.

Associated genes (1):
- MEF2C (myocyte enhancer factor 2C): role in the phenotype, PMID:20513142

Identifier: ORPHA:228384
Parent terms: is a Brain abnormalities-severe developmental delay-facial dysmorphism-intellectual disability syndrome; is a Partial deletion of the long arm of chromosome 5 syndrome; is a Chromosomal anomaly with epilepsy as a major feature
